bone resorption (GO:0045453)
Mus musculus, miEAA, GO Annotations indirect mature

microRNAs (48):
mmu-miR-10a-5p, mmu-miR-10b-5p, mmu-miR-1195, mmu-miR-1199-5p, mmu-miR-124-3p, mmu-miR-125a-5p, mmu-miR-129-5p, mmu-miR-144-3p, mmu-miR-146a-3p, mmu-miR-146a-5p, mmu-miR-149-5p, mmu-miR-151-5p, mmu-miR-155-5p, mmu-miR-15a-5p, mmu-miR-1839-5p, mmu-miR-185-5p, mmu-miR-1954, mmu-miR-200a-3p, mmu-miR-203-5p, mmu-miR-223-3p, mmu-miR-23b-3p, mmu-miR-24-3p, mmu-miR-27a-3p, mmu-miR-290a-5p, mmu-miR-292a-5p,
mmu-miR-298-5p, mmu-miR-3089-5p, mmu-miR-324-3p, mmu-miR-329-3p, mmu-miR-339-5p, mmu-miR-362-3p, mmu-miR-434-3p, mmu-miR-466i-3p, mmu-miR-486a-5p, mmu-miR-486b-5p, mmu-miR-5101, mmu-miR-5135, mmu-miR-544-3p, mmu-miR-582-5p, mmu-miR-665-3p, mmu-miR-680, mmu-miR-690, mmu-miR-706, mmu-miR-709, mmu-miR-758-3p, mmu-miR-7b-5p, mmu-miR-804, mmu-miR-9-5p
